Organism: Homo sapiens
Source: Probes & Drugs

Targets (20):
- APAF1 (apoptotic peptidase activating factor 1): biochemical pActivity 6.5
- ATM (ATM serine/threonine kinase): biochemical pActivity 5.35
- BLM (BLM RecQ like helicase): biochemical pActivity 5.05
- DDIT3 (DNA damage inducible transcript 3): biochemical pActivity 5.47
- FBXO3 (F-box protein 3): biochemical pActivity 6.55
- GALK1 (galactokinase 1): biochemical pActivity 5.22
- HSF1 (heat shock transcription factor 1): cellular pActivity 5.17
- HTT (huntingtin): biochemical pActivity 5.35
- IMPA1 (inositol monophosphatase 1): biochemical pActivity 6.0
- KMT2A (lysine methyltransferase 2A): biochemical pActivity 4.55
- L3MBTL1 (L3MBTL histone methyl-lysine binding protein 1): biochemical pActivity 5.2
- LMNA (lamin A/C): biochemical pActivity 5.25
- MAPT (microtubule associated protein tau): biochemical pActivity 6.05
- MEN1 (menin 1): biochemical pActivity 4.55
- NPSR1 (neuropeptide S receptor 1): biochemical pActivity 5.4
- PTBP1 (polypyrimidine tract binding protein 1): biochemical pActivity 4.8
- RORC (RAR related orphan receptor C): biochemical pActivity 5.48
- SMAD3 (SMAD family member 3): biochemical pActivity 5.7
- THRB (thyroid hormone receptor beta): biochemical pActivity 5.35
- XBP1 (X-box binding protein 1): biochemical pActivity 5.49

Compound: PD148117
